PTGES3 (Homo sapiens): relations recorded in curated interaction databases

PTGES3 interacts with AAR2 (BioGRID) [PMID 28515276, 33961781, 35271311]; ABCC1 (BioGRID) [PMID 26344197]; ABCE1 (BioGRID) [PMID 25659154]; ABL1 (BioGRID) [PMID 16723087]; ACAD11 (BioGRID) [PMID 33961781, 35271311]; ACE2 (BioGRID) [PMID 36057605]; ACTC1 (BioGRID) [PMID 30890647]; ACTR1A (BioGRID) [PMID 35831314]; ADCK1 (IntAct/BioGRID) [PMID 32707033]; AGO1 (BioGRID) [PMID 33961781]; AGO2 (IntAct) [PMID 23741051]; AGO3 (IntAct/BioGRID) [PMID 25036637, 33961781]; AGO4 (IntAct/BioGRID) [PMID 19167051, 33961781]; AGR2 (BioGRID) [PMID 30575818]; AGTPBP1 (BioGRID) [PMID 33961781]; AHCYL1 (BioGRID) [PMID 22939629]; AHR (BioGRID/HPRD) [PMID 11013261, 11259606, 33961781]; AHSA1 (BioGRID) [PMID 22504172]; AIP (IntAct/BioGRID/HPRD) [PMID 11013261, 11259606, 20661446, 25036637, 33961781]; ANAPC7 (BioGRID) [PMID 35271311]; ANKMY2 (IntAct/BioGRID) [PMID 28514442, 33961781]; AP1M2 (BioGRID) [PMID 33961781]; APBB1 (BioGRID) [PMID 33961781]; AR (BioGRID) [PMID 20048054, 22899854]; ARAF (BioGRID) [PMID 29777862].
PTGES3 interacts with ARHGEF10L (BioGRID) [PMID 33961781]; ARHGEF39 (BioGRID) [PMID 33961781]; ARL6 (BioGRID) [PMID 35844135]; ARMCX5 (BioGRID) [PMID 33961781, 35271311]; ARNT (BioGRID/HPRD) [PMID 11259606, 11879970]; ARRB2 (BioGRID) [PMID 21502318]; ASCC3 (BioGRID) [PMID 33961781]; ASNSD1 (BioGRID) [PMID 35271311]; AURKA (BioGRID) [PMID 32989298]; AURKB (IntAct/BioGRID) [PMID 32707033, 33961781]; BAG1 (BioGRID) [PMID 34428256]; BAP1 (BioGRID) [PMID 35446349]; BBS1 (BioGRID) [PMID 33961781]; BCKDK (IntAct/BioGRID) [PMID 32707033]; BCR (BioGRID) [PMID 16723087]; BIRC3 (BioGRID) [PMID 30948266]; BRCA2 (BioGRID) [PMID 33961781]; BRIP1 (BioGRID) [PMID 33961781]; BSG (BioGRID) [PMID 34709727]; BTF3 (BioGRID) [PMID 24981860, 33644029]; C5orf34 (BioGRID) [PMID 33961781]; CACYBP (BioGRID) [PMID 35271311]; CAD (BioGRID) [PMID 35271311]; CALR (BioGRID) [PMID 26344197]; CALU (BioGRID) [PMID 26344197].
PTGES3 interacts with CAPN7 (BioGRID) [PMID 33961781]; CASP3 (IntAct/DIP/BioGRID) [PMID 18723680, 22451931]; CASP7 (IntAct/DIP/BioGRID) [PMID 18723680, 22451931]; CAV3 (IntAct/BioGRID) [PMID 21988832]; CC2D1A (BioGRID) [PMID 33961781]; CCNF (BioGRID) [PMID 36114006]; CD2AP (IntAct/BioGRID) [PMID 21988832]; CDC37 (BioGRID) [PMID 22504172, 35271311]; CDC42BPA (BioGRID) [PMID 33961781]; CDC42BPB (BioGRID) [PMID 33961781]; CDKL1 (IntAct/BioGRID) [PMID 32707033]; CEP290 (IntAct/BioGRID) [PMID 26638075]; CERK (BioGRID) [PMID 33961781]; CFTR (IntAct/BioGRID) [PMID 17110338, 29924966, 36012204]; CHD7 (BioGRID) [PMID 35271311]; CLEC4D (BioGRID) [PMID 34709727]; CLEC4E (BioGRID) [PMID 34709727]; CLU (IntAct) [PMID 31413325]; CLUAP1 (BioGRID) [PMID 29615496]; CMTR1 (BioGRID) [PMID 33961781]; CNOT10 (BioGRID) [PMID 35271311]; COPG1 (HPRD) [PMID 11056392]; COPG2 (HPRD) [PMID 11056392]; CSNK1A1 (IntAct/BioGRID) [PMID 32707033]; CSNK1G2 (IntAct/BioGRID) [PMID 32707033].
PTGES3 interacts with CTC1 (BioGRID) [PMID 33961781]; CTR9 (BioGRID) [PMID 33961781]; CUL3 (BioGRID) [PMID 35563538]; CWF19L1 (BioGRID) [PMID 35271311]; DCTN5 (BioGRID) [PMID 35831314]; DDB2 (BioGRID) [PMID 33961781]; DDRGK1 (BioGRID) [PMID 32807901]; DDX10 (BioGRID) [PMID 33961781]; DDX52 (BioGRID) [PMID 35271311]; DDX55 (BioGRID) [PMID 33961781]; DDX60L (BioGRID) [PMID 33961781]; DENND6A (BioGRID) [PMID 33961781]; DEPDC1 (BioGRID) [PMID 35271311]; DGKZ (BioGRID) [PMID 33961781]; DHX33 (BioGRID) [PMID 33961781]; DHX34 (BioGRID) [PMID 33961781]; DHX35 (BioGRID) [PMID 33961781]; DHX36 (BioGRID) [PMID 22939629]; DHX40 (BioGRID) [PMID 33961781]; DIP2A (BioGRID) [PMID 33961781]; DIP2B (BioGRID) [PMID 33961781]; DISC1 (IntAct) [PMID 31413325]; DKC1 (BioGRID) [PMID 22939629, 35831314]; DLD (IntAct/BioGRID) [PMID 29128334]; DNA2 (BioGRID) [PMID 33961781, 35271311].
PTGES3 interacts with DNAAF10 (BioGRID) [PMID 35271311]; DNAJB1 (HPRD) [PMID 9727490, 11809754]; DNAJB13 (BioGRID) [PMID 33957083]; DNAJC11 (BioGRID) [PMID 33957083]; DNAJC7 (BioGRID) [PMID 20661446]; DNMT3A (BioGRID) [PMID 8772199]; DPP4 (BioGRID) [PMID 34709727]; DUS3L (BioGRID) [PMID 33961781]; DUSP11 (BioGRID) [PMID 27432908]; DUSP16 (BioGRID) [PMID 27432908]; DUSP2 (BioGRID) [PMID 27432908]; DUSP8 (BioGRID) [PMID 27432908]; DYRK1B (IntAct/BioGRID) [PMID 23602568, 32707033, 33961781]; DYRK4 (IntAct/BioGRID) [PMID 32707033]; E2F1 (BIND) [PMID 12808131]; ECD (BioGRID) [PMID 33961781, 35271311]; EFTUD2 (BioGRID) [PMID 35271311]; EGFR (BioGRID) [PMID 24797263]; EGLN1 (BioGRID) [PMID 23413029, 24711448, 31763849, 33961781, 35271311]; EIF2A (BioGRID) [PMID 33961781]; EIF2AK2 (BioGRID/HPRD) [PMID 11447118]; ELP3 (BioGRID) [PMID 33961781]; EPM2A (BioGRID) [PMID 28675297]; ERBB3 (HPRD) [PMID 10095121]; ERCC4 (BioGRID) [PMID 33961781].
PTGES3 interacts with ERCC6 (BioGRID) [PMID 33961781]; ESR1 (BioGRID/HPRD) [PMID 9222609, 10207098, 18388150, 27483141]; ETF1 (BioGRID) [PMID 35831314]; EWSR1 (BioGRID) [PMID 24999758]; EYA2 (IntAct/BioGRID) [PMID 28330616]; FANCB (BioGRID) [PMID 33961781]; FAS (BioGRID) [PMID 34917906]; FASTK (IntAct/BioGRID) [PMID 32707033]; FBH1 (BioGRID) [PMID 33961781]; FBXO24 (IntAct) [PMID 25036637]; FBXO38 (BioGRID) [PMID 33961781]; FERMT2 (BioGRID) [PMID 33961781]; FES (BioGRID) [PMID 9222609]; FIG4 (BioGRID) [PMID 33961781]; FKBP2 (BioGRID) [PMID 20661446]; FKBP4 (IntAct/BioGRID) [PMID 11413142, 25036637, 35271311]; FKBP5 (IntAct/BioGRID) [PMID 20661446, 25036637, 33961781, 35271311]; FKBP6 (IntAct/BioGRID) [PMID 25036637]; FKBP8 (IntAct/BioGRID) [PMID 25036637, 35271311]; FLCN (BioGRID) [PMID 27353360]; FLII (BioGRID) [PMID 33961781]; FN1 (IntAct/BioGRID) [PMID 19738201]; FNIP1 (BioGRID) [PMID 27353360]; FNIP2 (BioGRID) [PMID 27353360]; FOXP1 (BioGRID) [PMID 33961781].
PTGES3 interacts with FOXP2 (BioGRID) [PMID 33961781]; FRMD5 (IntAct/BioGRID) [PMID 24366813, 33961781]; FRMD6 (IntAct) [PMID 28514442]; FTSJ1 (IntAct) [PMID 17353931]; FZR1 (BioGRID) [PMID 33306668]; G3BP1 (BioGRID) [PMID 26777405]; GEMIN5 (BioGRID) [PMID 33961781]; GH1 (IntAct) [PMID 17353931]; GLMN (BioGRID) [PMID 33961781]; GPRASP3 (BioGRID) [PMID 33961781]; GREB1 (BioGRID) [PMID 33961781]; GRK6 (IntAct/BioGRID) [PMID 32707033]; GTF3C1 (BioGRID) [PMID 33961781, 35271311]; GTF3C5 (BioGRID) [PMID 33961781]; GZMB (BioGRID) [PMID 17283187]; HBS1L (BioGRID) [PMID 33961781]; HIF1A (BioGRID) [PMID 15319539]; HJURP (BioGRID) [PMID 33961781]; HLA-B (IntAct) [PMID 17353931]; HNF4A (BIND) [PMID 14988562]; HNRNPA2B1 (BioGRID) [PMID 14675759]; HPRT1 (BioGRID) [PMID 22863883]; HSF1 (BioGRID/HPRD) [PMID 9222609, 9727490, 23022381]; HSP90AA1 (IntAct/DIP/BioGRID/HPRD) [PMID 8114727, 9261129, 9817749, 10197982, 10642522, 10811660 and 31 more]; HSP90AA5P (BioGRID) [PMID 33961781].
PTGES3 interacts with HSP90AB1 (IntAct/DIP/BioGRID) [PMID 10543959, 17010336, 18285346, 21183720, 21988832, 25036637 and 2 more]; HSP90AB2P (BioGRID) [PMID 35271311]; HSP90AB3P (BioGRID) [PMID 33961781]; HSP90AB4P (BioGRID) [PMID 33961781]; HSP90B1 (BioGRID) [PMID 35271311]; HSPA1A (HPRD) [PMID 9261129, 12077419]; HSPA1B (HPRD) [PMID 9261129, 12077419]; HSPB1 (IntAct/BioGRID) [PMID 25277244]; HSPBP1 (HPRD) [PMID 9727490]; IBTK (BioGRID) [PMID 35271311]; IFITM1 (BioGRID) [PMID 34709727]; IFITM3 (BioGRID) [PMID 34709727]; IFT122 (BioGRID) [PMID 33961781, 35271311]; IFT140 (BioGRID) [PMID 33961781]; IKBKE (IntAct) [PMID 17353931]; ILK (IntAct/BioGRID) [PMID 32707033]; INTS14 (BioGRID) [PMID 33961781]; IRAK1 (IntAct/BioGRID) [PMID 32707033]; IRS4 (IntAct/BioGRID) [PMID 25036637]; JAK3 (IntAct/BioGRID) [PMID 32707033]; KANSL3 (BioGRID) [PMID 33961781]; KAT2A (BioGRID) [PMID 23022381]; KAT5 (BioGRID) [PMID 33961781]; KAT8 (BioGRID) [PMID 33961781]; KDM1B (BioGRID) [PMID 33961781].
PTGES3 interacts with KIF15 (BioGRID) [PMID 33961781]; KIF18A (BioGRID) [PMID 33961781, 35271311]; KIF18B (BioGRID) [PMID 33961781]; KIF1A (BioGRID) [PMID 33961781]; KIF22 (BioGRID) [PMID 33961781]; KIF23 (BioGRID) [PMID 31586073]; KIFBP (BioGRID) [PMID 33961781, 35271311]; KRIT1 (BioGRID) [PMID 33961781, 35271311]; LEO1 (BioGRID) [PMID 35271311]; LLGL1 (BioGRID) [PMID 35271311]; LLGL2 (BioGRID) [PMID 33961781]; LMBR1L (BioGRID) [PMID 31073040]; LMTK3 (IntAct/BioGRID) [PMID 35384245]; LRPPRC (BioGRID) [PMID 35271311]; MAGED4 (BioGRID) [PMID 33961781, 35271311]; MAGED4B (BioGRID) [PMID 33961781, 35271311]; MAP1LC3B (BioGRID) [PMID 31006538]; MAP1S (BioGRID) [PMID 33961781]; MAP2K7 (IntAct/BioGRID) [PMID 32707033]; MAP4K1 (BioGRID) [PMID 32640226]; MAP4K4 (BioGRID) [PMID 33961781]; MAPK15 (IntAct/BioGRID) [PMID 32707033]; MAPK8 (IntAct/BioGRID) [PMID 32707033]; MAPRE3 (BioGRID) [PMID 26344197]; MAPT (IntAct/BioGRID) [PMID 20071522, 35063084, 35760815, 36634849].
PTGES3 interacts with MARK3 (BioGRID) [PMID 35271311]; MARK4 (BioGRID) [PMID 33961781]; MAX (BIND) [PMID 12808131]; MCC (IntAct) [PMID 17353931]; MCM2 (BioGRID) [PMID 25963833]; MCM7 (BioGRID) [PMID 35271311]; MCM8 (BioGRID) [PMID 33961781]; MED14 (BioGRID) [PMID 33961781]; MED25 (BioGRID) [PMID 33961781]; MELK (BioGRID) [PMID 33961781]; MET (IntAct/BioGRID) [PMID 35384245]; METTL3 (BioGRID) [PMID 35271311]; MIDN (BioGRID) [PMID 33961781]; MINK1 (BioGRID) [PMID 33961781]; MOCOS (BioGRID) [PMID 33961781]; MON1A (BioGRID) [PMID 33961781]; MOV10 (BioGRID) [PMID 33961781]; MPP2 (BioGRID) [PMID 33961781]; MSH6 (BioGRID) [PMID 35271311]; MYC (BIND) [PMID 12808131]; MYLK (IntAct/BioGRID) [PMID 32707033]; MYLK4 (IntAct/BioGRID) [PMID 32707033]; NAA40 (BioGRID) [PMID 33916271]; NACA (BioGRID) [PMID 24981860]; NACA2 (BioGRID) [PMID 26344197].
PTGES3 interacts with NASP (BioGRID) [PMID 35831314]; NCAPG2 (BioGRID) [PMID 35271311]; NCDN (BioGRID) [PMID 33961781, 35271311]; NDN (IntAct/BioGRID) [PMID 32529326]; NEIL3 (BioGRID) [PMID 33961781, 35271311]; NEK4 (BioGRID) [PMID 33961781, 35271311]; NEK8 (IntAct/BioGRID) [PMID 32707033]; NHP2 (BioGRID) [PMID 35831314]; NIPSNAP2 (BioGRID) [PMID 31536960]; NOD1 (IntAct) [PMID 25036637]; NOL9 (BioGRID) [PMID 33961781]; NOS2 (BioGRID) [PMID 23438482]; NPHP4 (BioGRID) [PMID 33961781]; NR2C2 (BioGRID) [PMID 30463901]; NR3C1 (IntAct/BioGRID/HPRD) [PMID 9261129, 10691735, 15004035, 24949977, 33961781, 35271311]; NR3C2 (BioGRID/HPRD) [PMID 10691735]; NT5C2 (BioGRID) [PMID 26344197]; NUDCD2 (BioGRID) [PMID 22939629]; NYNRIN (BioGRID) [PMID 33961781, 35271311]; OTUB1 (IntAct) [PMID 26752685]; PACSIN2 (BioGRID) [PMID 26344197]; PAX5 (BioGRID) [PMID 33961781]; PDCD11 (BioGRID) [PMID 33961781]; PDCD2 (BioGRID) [PMID 35271311]; PDIA4 (IntAct) [PMID 25036637].
PTGES3 interacts with PDK4 (IntAct/BioGRID) [PMID 32707033]; PDRG1 (BioGRID) [PMID 33961781, 35271311]; PFDN2 (BioGRID) [PMID 35271311]; PFDN6 (BioGRID) [PMID 35271311]; PGR (IntAct) [PMID 33846359]; PHKA1 (BioGRID) [PMID 33961781]; PHLDB3 (BioGRID) [PMID 33961781]; PHOSPHO1 (IntAct/BioGRID) [PMID 28330616]; PI4KA (BioGRID) [PMID 35271311]; PIDD1 (BioGRID) [PMID 33961781]; PIH1D1 (BioGRID) [PMID 28515276, 35271311]; PIK3C2A (BioGRID) [PMID 33961781]; PINX1 (IntAct) [PMID 17353931]; PIP5K1A (BioGRID) [PMID 33961781]; PIWIL1 (IntAct) [PMID 25036637]; PIWIL2 (IntAct) [PMID 25036637]; PIWIL4 (IntAct) [PMID 25036637]; PLD1 (BioGRID) [PMID 33961781]; PLD2 (BioGRID) [PMID 33961781]; PLEKHA4 (BioGRID) [PMID 31091453]; PLEKHH1 (BioGRID) [PMID 33961781]; PLEKHH3 (BioGRID) [PMID 33961781]; PNPLA2 (BioGRID) [PMID 33961781]; POGK (BioGRID) [PMID 33961781]; POLE (BioGRID) [PMID 33961781, 35271311].
PTGES3 interacts with POLQ (BioGRID) [PMID 33961781]; POLR1C (BioGRID) [PMID 35271311]; POLR2A (BioGRID) [PMID 35271311]; POLR2B (BioGRID) [PMID 35271311]; POLR2E (BioGRID) [PMID 35271311]; POLR3A (IntAct/BioGRID) [PMID 25036637, 33961781, 35271311]; POLR3B (BioGRID) [PMID 35271311]; PPAN (BioGRID) [PMID 33961781]; PPID (IntAct/BioGRID) [PMID 11413142, 25036637]; PPIP5K2 (BioGRID) [PMID 33961781]; PPM1D (IntAct/BioGRID) [PMID 28330616]; PPP2R5C (BioGRID) [PMID 35271311]; PPP2R5D (BioGRID) [PMID 33961781]; PPP5C (IntAct/BioGRID) [PMID 20661446, 25036637, 28330616, 33961781, 35271311]; PRKAA2 (BioGRID) [PMID 24981860]; PRKACG (IntAct/BioGRID) [PMID 32707033]; PRKCD (BioGRID) [PMID 26344197]; PRKCZ (IntAct/BioGRID) [PMID 32707033]; PRKDC (BioGRID) [PMID 35271311]; PRKN (BioGRID) [PMID 35256949, 35509820]; PRPF8 (BioGRID) [PMID 28515276, 35271311]; PRR14L (BioGRID) [PMID 33961781, 35271311]; PSKH1 (IntAct/BioGRID) [PMID 32707033]; PSKH2 (IntAct/BioGRID) [PMID 32707033]; PSMD11 (BioGRID) [PMID 28292943].
PTGES3 interacts with PTOV1 (BioGRID) [PMID 33961781]; PUS7L (BioGRID) [PMID 33961781]; PWWP3A (BioGRID) [PMID 33961781]; PYGL (BioGRID) [PMID 35271311]; RAD54L (BioGRID) [PMID 33961781]; RAG1 (IntAct) [PMID 25036637]; RANBP2 (BioGRID) [PMID 26344197]; RCN1 (BioGRID) [PMID 26344197]; RECQL4 (BioGRID) [PMID 29229926, 33961781]; REXO5 (BioGRID) [PMID 33961781, 35271311]; RIN3 (BioGRID) [PMID 32552912]; RIPK4 (IntAct/BioGRID) [PMID 26972000]; RNH1 (BioGRID) [PMID 22863883]; RPAP3 (BioGRID) [PMID 35271311]; RPL14 (BioGRID) [PMID 22939629]; RPL18 (BioGRID) [PMID 22939629]; RPL19 (BioGRID) [PMID 22939629]; RPL21 (BioGRID) [PMID 22939629]; RPL4 (BioGRID) [PMID 22939629]; RPRD1A (BioGRID) [PMID 33961781]; RPS27A (BioGRID) [PMID 22939629]; RPS6KA2 (IntAct/BioGRID) [PMID 32707033]; RPS6KA5 (IntAct/BioGRID) [PMID 32707033]; RPS6KB2 (BioGRID) [PMID 25324306]; RPTOR (BioGRID) [PMID 25940091].
PTGES3 interacts with RTEL1 (BioGRID) [PMID 33961781]; RTEL1-TNFRSF6B (BioGRID) [PMID 35271311]; RUVBL1 (BioGRID) [PMID 35271311]; RUVBL2 (BioGRID) [PMID 35271311]; SALL2 (BioGRID) [PMID 33961781]; SARS1 (BioGRID) [PMID 26344197]; SBF1 (BioGRID) [PMID 33961781, 35271311]; SBNO1 (BioGRID) [PMID 33961781]; SCCPDH (BioGRID) [PMID 35271311]; SETX (BioGRID) [PMID 33961781]; SH2D3C (IntAct/BioGRID) [PMID 31980649]; SHPRH (BioGRID) [PMID 33961781]; SIK3 (IntAct/BioGRID) [PMID 32707033]; SIM2 (IntAct) [PMID 25036637, 35914814]; SIX5 (BioGRID) [PMID 33961781]; SLC6A4 (BioGRID) [PMID 25202009]; SLFN5 (BioGRID) [PMID 33961781]; SLIRP (BioGRID) [PMID 35271311]; SMARCA1 (BioGRID) [PMID 33961781]; SMARCAL1 (BioGRID) [PMID 33961781]; SMC5 (BioGRID) [PMID 33961781]; SMG8 (BioGRID) [PMID 33961781]; SMURF1 (BioGRID) [PMID 34662580]; SMYD2 (IntAct/BioGRID) [PMID 17353931, 24981860, 33961781]; SMYD3 (BioGRID) [PMID 33961781].
PTGES3 interacts with SNRNP200 (BioGRID) [PMID 35271311]; SNRPD1 (BioGRID) [PMID 22939629]; SNX33 (BioGRID) [PMID 33961781]; SRP9 (BioGRID) [PMID 22939629]; SSU72 (BioGRID) [PMID 22939629]; STIP1 (BioGRID/HPRD) [PMID 9261129, 9727490, 11809754, 26344197]; STK11 (IntAct) [PMID 25036637]; STUB1 (BioGRID) [PMID 20661446]; STX12 (BioGRID) [PMID 35271311]; STXBP3 (BioGRID) [PMID 33961781]; SUGT1 (BioGRID) [PMID 35271311]; SULT1A1 (BioGRID) [PMID 22939629]; SURF1 (IntAct/BioGRID) [PMID 21988832]; SWSAP1 (IntAct) [PMID 31665741]; TADA1 (BioGRID) [PMID 35271311]; TAF1 (BIND) [PMID 12808131]; TANC1 (BioGRID) [PMID 33961781]; TASOR (BioGRID) [PMID 33961781]; TBC1D23 (BioGRID) [PMID 33961781]; TCF7L2 (IntAct/BioGRID) [PMID 30833792]; TEP1 (BioGRID) [PMID 33961781]; TERF2 (BioGRID) [PMID 33961781]; TERT (BioGRID/HPRD) [PMID 10197982, 11274138, 19751963, 20959453]; THRA (BioGRID) [PMID 10691735]; TIMM9 (BioGRID) [PMID 26344197].
PTGES3 interacts with TIPARP (BioGRID) [PMID 35439318]; TKT (BioGRID) [PMID 26344197]; TMEM183A (BioGRID) [PMID 33961781]; TNIP2 (BioGRID) [PMID 27609421]; TOMM70 (BioGRID) [PMID 35271311]; TOP2A (BioGRID) [PMID 33961781]; TOP2B (BioGRID) [PMID 33961781]; TOPBP1 (BioGRID) [PMID 33961781]; TP53 (BioGRID) [PMID 15004035]; TPD52 (BioGRID) [PMID 26344197]; TPD52L2 (BioGRID) [PMID 26344197]; TRAF6 (IntAct) [PMID 17353931]; TRIM25 (BioGRID) [PMID 29117863]; TRIM56 (IntAct) [PMID 25036637]; TRIM67 (BioGRID) [PMID 36215168]; TRMT6 (BioGRID) [PMID 33961781]; TSSK1B (IntAct/BioGRID) [PMID 32707033]; TSSK2 (IntAct/BioGRID) [PMID 32707033]; TTC4 (BioGRID) [PMID 33961781]; TTC9C (BioGRID) [PMID 33961781]; TTF2 (BioGRID) [PMID 33961781]; TTLL5 (BioGRID) [PMID 33961781]; UBE2M (BioGRID) [PMID 28581483]; UCKL1 (BioGRID) [PMID 33961781]; UFL1 (BioGRID) [PMID 32807901].
PTGES3 interacts with UHRF1 (BioGRID) [PMID 33961781]; UNK (BioGRID) [PMID 25737280]; URGCP (BioGRID) [PMID 33961781]; URI1 (IntAct/BioGRID) [PMID 25036637, 33961781, 35271311]; URM1 (BioGRID) [PMID 22939629]; USP36 (BioGRID) [PMID 33961781]; USP49 (IntAct) [PMID 25036637]; UTP25 (BioGRID) [PMID 33961781]; UTP6 (BioGRID) [PMID 33961781]; UXT (BioGRID) [PMID 35271311]; VAMP5 (IntAct/BioGRID) [PMID 30833792]; VCAM1 (IntAct) [PMID 22623428]; VCP (BioGRID) [PMID 26344197, 35562734]; VHL (IntAct) [PMID 17353931]; VIRMA (BioGRID) [PMID 29507755]; WDR11 (BioGRID) [PMID 35271311]; WDR19 (BioGRID) [PMID 33961781]; WDR36 (BioGRID) [PMID 33961781]; WRAP53 (BioGRID) [PMID 22939629, 35831314]; YTHDC2 (BioGRID) [PMID 33961781]; YWHAE (BioGRID) [PMID 35831314]; ZC3H13 (IntAct/BioGRID) [PMID 30021884]; ZGRF1 (BioGRID) [PMID 33961781]; ZNF330 (BioGRID) [PMID 35831314]; ZNF451 (BioGRID) [PMID 33961781].
PTGES3 interacts with ZNG1B (BioGRID) [PMID 24981860]; ZNHIT2 (BioGRID) [PMID 33961781]; ZNHIT6 (BioGRID) [PMID 33961781, 35271311]; ZRANB1 (BioGRID) [PMID 35944360]; ZRANB3 (BioGRID) [PMID 33961781]; ZSWIM9 (BioGRID) [PMID 33961781].
PTGES3 is in a complex with HNRNPA2B1 (CORUM) [PMID 14675759]; HSP90AA1 (CORUM) [PMID 16403413].